Organism: Drosophila melanogaster
Source: Gene Ontology annotations
Aspect: molecular function
Evidence codes: IBA biological aspect of ancestor; IEA electronic annotation; ISS sequence or structural similarity

Genes annotated directly (1):
- Hibch: enables, IEA; ISS; IBA

GO term: 3-hydroxyisobutyryl-CoA hydrolase activity
Catalysis of the reaction: 3-hydroxy-2-methylpropanoyl-CoA + H2O = CoA + 3-hydroxy-2-methylpropanoate.
Identifier: GO:0003860
Parent terms: is a short-chain fatty acyl-CoA hydrolase activity
